Organism: Homo sapiens
Source: ChEA3 tissue library, upper GI
Content: genes co-expressed with the factor in samples of this tissue

Co-expressed genes (300):
PREP, CTPS1, HOXB9, CTD-2013N17.1, NIP7, S100A1, PTPA, CENPB, NAT2, KCTD15, TOMM34, SLC6A8, STK35, RAB5IF, LGALS3BP, KDM1A, LARGE2, SLC38A10, DCAF4L1, ICAM3, CUL4A, TCEA1P2, HNRNPA1P43, RP11-567G24.1, NRAS,
TM9SF3, RBM14, AC083899.3, PACS2, TBL2, SOX1, PCNA, GBA1, OFCC1, RPL7P57, CCT2, FGFBP1, IARS2, FTH1P20, TPM4, RPS15AP36, HTR5A, RP11-812I20.2, MTND5P24, POLR1A, CTD-2583A14.10, NOL8P1, TPD52L2, CEP55, KIF7,
CCAR2, HNRNPC, CTD-2282P23.1, ADAP1, AGPAT2, TKT, KREMEN2, SSX6P, FAM27D1, SCML2P1, RP11-61G24.1, ENTREP3, UBC, OVOS2P, EIF2S1, ZNF165, TRUB1, KDM1B, CD8B, ZNF736P9Y, TCEA1, MLF2, LMNA, ALDOA, ZNF863P,
CANX, LIAT1, SH3RF2, MAP4, RANGAP1, MYO1E, LMNB2, SSRP1, MSN, UCK1, GOT2, LAMP1, MCUB, TNK1, GATD3, CALCR, RPS23P7, RIGI, NUP210, CPNE7, POLD1, LDHA, GPR61, TMEM52, NUP188,
HSPD1, EIF4G1, ZDHHC5, RAI1, GAPDHP1, TSSK5P, HSP90AB1, RPN2, SART3, SOCS4, RP11-44F21.4, SART1, TK1, PTBP1, NEMP1, RPS6P25, ANAPC2, NCAPD2, PGAM1, PCMTD1P2, ADAR, ATP5MF-PTCD1, ATP5PDP4, SURF4, RPS10P28,
RP11-365D9.1, RP4-612B15.2, TGFB1, MYH16, NCOA5, FAM53A, ZSWIM3, ACTR2, TSSK6, HSPD1P1, FKBPL, SDHA, CTC-435M10.3, RP11-365O16.5, KCNJ5-AS1, TP53TG5, CCDC71, EIF3C, YBX1P10, PPP1R14BP3, SNAPC4, RP3-405J10.5, NUDT4B, NUDT4P2, PDIA3,
EIF3A, NOB1, RP11-392P7.1, PAOX, SNRNP200, SNRPB, SNX12, CDCA7, MCM10, RP11-195B21.3, YWHAG, PPP2R1A, MFN2, NAP1L4P1, SELENOO, ACBD4, UBQLN1, TEKTIP1, IRX4, MCM7, MCM4, BCAM, SEMA6B, PSKH1, PRRC2A,
GPSM2, FOXP3, HSPA9, PARP1, F3, RIPK2, URB1, RPRM, TMEM185B, U2AF2, NUAK2, ATP1B1P1, FDX1P1, AUP1, ATIC, RP4-595K12.2, ADM5, VAV2, ELAC2, NACC1, RPL21P42, IRAK1, ITGB4, NOP2, IDH1,
ACTN4, TAFA5, RFWD3, LHX6, RPS7P6, BRME1, SLC52A2, TVP23C-CDRT4, MYBL2, AAGAB, RP11-262H14.5, PPAN-P2RY11, XPOT, NSUN2, LPCAT1, RACGAP1, EIF5A, RP11-1166P10.1, CDC6, MTSS2, SLC7A8, KCNJ11, MARS1, LIMS1, GJA3,
PEX19, PLEC, MAP7D1, NFKBIB, FASN, TBX1, ULBP3, NPTN, UNC13D, ANP32A, MYH9, PRPS2, RP11-274B21.4, SF3A1, FASTKD3, HSFX1, AHCY, WAPL, ZNF787, WFIKKN1, VAX2, EIF3B, UBQLN4P1, RP11-603B24.2, KIF4A,
PKM, RP11-500M8.7, TIGD3, MCM8, CHTF8, SLC3A2, NHERF1, NAT14, PSMD2, GEMIN8P4, PRR5L, IQCJ-SCHIP1, REEP4, RPEL1, GAPDH, MTMR1, CCT6A, COL17A1, SMPD4, SRSF9, PRPS1P2, MMP14, KLRG2, DDX28, MAP2K2,
ALG1L6P, CDC25B, FSTL4, AC092638.2, KHSRP, RPN1, TCF19, RAX2, RP5-862P8.2, PHRF1, DTX3L, RP11-84O12.2, AC090945.1, YBX1, SMG5, AGRN, BTBD10, TARS1, RP11-64K7.1, NSMF, RRS1, GP1BA, SPR, HOXD11, SSTR5

Transcription factor: ELK1 (ETS transcription factor ELK1)
